Organism: Homo sapiens
Source: Gene Ontology annotations
Aspect: cellular component
Evidence codes: IDA direct assay; IEA electronic annotation; IMP mutant phenotype; ISS sequence or structural similarity

Genes annotated directly (6):
- ARL6 (ARF like GTPase 6): part of, ISS
- CHMP1B (charged multivesicular body protein 1B): part of, IDA PMID:24878737
- CHMP2A (charged multivesicular body protein 2A): part of, IMP PMID:24878737
- CHMP4A (charged multivesicular body protein 4A): part of, IMP PMID:24878737
- CHMP4B (charged multivesicular body protein 4B): part of, IDA PMID:24878737
- SYNJ1 (synaptojanin 1): part of, ISS

Genes annotated directly: part of, IEA (24):
- AP1B1 (adaptor related protein complex 1 subunit beta 1)
- AP1G1 (adaptor related protein complex 1 subunit gamma 1)
- AP1G2 (adaptor related protein complex 1 subunit gamma 2)
- AP1S1 (adaptor related protein complex 1 subunit sigma 1)
- AP1S2 (adaptor related protein complex 1 subunit sigma 2)
- AP1S3 (adaptor related protein complex 1 subunit sigma 3)
- AP2A1 (adaptor related protein complex 2 subunit alpha 1)
- AP2A2 (adaptor related protein complex 2 subunit alpha 2)
- AP2B1 (adaptor related protein complex 2 subunit beta 1)
- AP2S1 (adaptor related protein complex 2 subunit sigma 1)
- AP3B1 (adaptor related protein complex 3 subunit beta 1)
- AP3B2 (adaptor related protein complex 3 subunit beta 2)
- AP3D1 (adaptor related protein complex 3 subunit delta 1)
- AP3S1 (adaptor related protein complex 3 subunit sigma 1)
- AP3S2 (adaptor related protein complex 3 subunit sigma 2)
- AP4B1 (adaptor related protein complex 4 subunit beta 1)
- AP4E1 (adaptor related protein complex 4 subunit epsilon 1)
- CLTC (clathrin heavy chain)
- COPA
- COPB1
- COPB2
- COPG1
- COPG2
- COPZ1

Further genes annotated to more specific terms (66):
- DIPK2A (divergent protein kinase domain 2A)
- COPE
- AP3M1 (adaptor related protein complex 3 subunit mu 1)
- EPS15L1 (epidermal growth factor receptor pathway substrate 15 like 1)
- SEC23A (SEC23 homolog A, COPII component)
- CIDEB (cell death inducing DFFA like effector b)
- NCALD (neurocalcin delta)
- SEC24C (SEC24 homolog C, COPII component)
- AP4S1 (adaptor related protein complex 4 subunit sigma 1)
- STON2 (stonin 2)
- BTBD8 (BTB domain containing 8)
- CLINT1 (clathrin interactor 1)
- SAR1A (secretion associated Ras related GTPase 1A)
- EPN2 (epsin 2)
- AFTPH (aftiphilin)
- AP5M1 (adaptor related protein complex 5 subunit mu 1)
- ARCN1
- TMED3 (transmembrane p24 trafficking protein 3)
- PDCD6 (programmed cell death 6)
- COPZ2
- SEC24D (SEC24 homolog D, COPII component)
- AP3M2 (adaptor related protein complex 3 subunit mu 2)
- AP1M2 (adaptor related protein complex 1 subunit mu 2)
- SCLT1 (sodium channel and clathrin linker 1)
- PEF1 (penta-EF-hand domain containing 1)
- SAR1B (secretion associated Ras related GTPase 1B)
- AP5S1 (adaptor related protein complex 5 subunit sigma 1)
- IGF2R (insulin like growth factor 2 receptor)
- VPS33A (VPS33A core subunit of CORVET and HOPS complexes)
- SEC24A (SEC24 homolog A, COPII component)
- SEC31A (SEC31 homolog A, COPII component)
- MYCBPAP (MYCBP associated protein)
- SEC24B (SEC24 homolog B, COPII component)
- CLBA1 (clathrin binding box of aftiphilin containing 1)
- AP1M1 (adaptor related protein complex 1 subunit mu 1)
- KCNQ5 (potassium voltage-gated channel subfamily Q member 5)
- EPS15 (epidermal growth factor receptor pathway substrate 15)
- AP4M1 (adaptor related protein complex 4 subunit mu 1)
- CLTB (clathrin light chain B)
- SEC31B (SEC31 homolog B, COPII component)
- NECAP2 (NECAP endocytosis associated 2)
- SCN10A (sodium voltage-gated channel alpha subunit 10)
- VPS41 (VPS41 subunit of HOPS complex)
- SLC18A3 (solute carrier family 18 member A3)
- SEC23B (SEC23 homolog B, COPII component)
- SGIP1 (SH3GL interacting endocytic adaptor 1)
- PICALM (phosphatidylinositol binding clathrin assembly protein)
- AP5Z1 (adaptor related protein complex 5 subunit zeta 1)
- CLTCL1 (clathrin heavy chain like 1)
- KLHL12 (kelch like family member 12)
- AP2M1 (adaptor related protein complex 2 subunit mu 1)
- STON1 (stonin 1)
- CLTA (clathrin light chain A)
- AP5B1 (adaptor related protein complex 5 subunit beta 1)
- ENTHD1 (ENTH domain containing 1)
- VPS18 (VPS18 core subunit of CORVET and HOPS complexes)
- TMED7 (transmembrane p24 trafficking protein 7)
- BAIAP2L2 (BAR/IMD domain containing adaptor protein 2 like 2)
- SYNRG (synergin gamma)
- TBC1D5 (TBC1 domain family member 5)
- VPS39 (VPS39 subunit of HOPS complex)
- EPN3 (epsin 3)
- EPN1 (epsin 1)
- SEC13 (SEC13 homolog, nuclear pore and COPII component)
- SCYL1 (SCY1 like pseudokinase 1)
- NECAP1 (NECAP endocytosis associated 1)

GO term: membrane coat
Any of several different proteinaceous coats that can associate with membranes. Membrane coats include those formed by clathrin plus an adaptor complex, the COPI and COPII complexes, and possibly others. They are found associated with membranes on many vesicles as well as other membrane features such as pits and perhaps tubules.
Identifier: GO:0030117
Parent terms: is a membrane protein complex; part of cytoplasm; part of coated membrane
Child terms with annotated genes: clathrin coat (51); AP-type membrane coat adaptor complex (42); vesicle coat (64)
